Relations of Homo sapiens ANOS1 in curated interaction databases, through Pathway Commons

ANOS1 interacts with AKAP17A (BioGRID) [PMID 33961781]; APOBEC3C (BioGRID) [PMID 33961781]; BAZ1A (BioGRID) [PMID 33961781]; BBX (BioGRID) [PMID 33961781]; BLM (BioGRID) [PMID 33961781]; BMS1 (BioGRID) [PMID 33961781]; BUD13 (BioGRID) [PMID 33961781]; C12orf43 (BioGRID) [PMID 33961781]; C8orf33 (BioGRID) [PMID 33961781]; CCDC86 (BioGRID) [PMID 33961781]; CEBPZ (BioGRID) [PMID 33961781]; DDX10 (BioGRID) [PMID 33961781]; DDX21 (BioGRID) [PMID 33961781]; DDX24 (BioGRID) [PMID 33961781]; DDX27 (BioGRID) [PMID 33961781]; DDX31 (BioGRID) [PMID 33961781]; DDX42 (BioGRID) [PMID 22939629]; DDX51 (BioGRID) [PMID 33961781]; DDX54 (BioGRID) [PMID 33961781]; DDX55 (BioGRID) [PMID 33961781]; DHX57 (BioGRID) [PMID 33961781]; DNTTIP2 (BioGRID) [PMID 33961781]; EBNA1BP2 (BioGRID) [PMID 33961781]; EIF2AK2 (BioGRID) [PMID 33961781]; EXOSC10 (BioGRID) [PMID 33961781].
ANOS1 interacts with FGF2 (IntAct) [PMID 19696444]; FGFR1 (IntAct/BioGRID) [PMID 15548653, 19696444, 20874775, 23189990]; FGFR2 (IntAct/BioGRID) [PMID 19696444]; FGFR3 (BioGRID) [PMID 19696444]; FN1 (BioGRID) [PMID 20874775]; FTSJ3 (BioGRID) [PMID 33961781]; GNL2 (BioGRID) [PMID 33961781]; GTPBP4 (BioGRID) [PMID 33961781]; GZF1 (BioGRID) [PMID 33961781]; H1-2 (BioGRID) [PMID 33961781]; H2AC21 (BioGRID) [PMID 33961781]; HERC5 (BioGRID) [PMID 33961781]; HNRNPLL (BioGRID) [PMID 33961781]; ISG20L2 (BioGRID) [PMID 33961781]; KDR (IntAct) [PMID 31932617]; KMT2A (BioGRID) [PMID 33961781]; KNOP1 (BioGRID) [PMID 33961781]; LENG8 (BioGRID) [PMID 33961781]; LLPH (BioGRID) [PMID 33961781]; NAT10 (BioGRID) [PMID 33961781]; NCALD (IntAct/BioGRID) [PMID 32296183]; NDNF (BioGRID) [PMID 33961781]; NEPRO (BioGRID) [PMID 33961781]; NGDN (BioGRID) [PMID 33961781]; NIP7 (BioGRID) [PMID 33961781].
ANOS1 interacts with NMNAT1 (BioGRID) [PMID 33961781]; NOC2L (BioGRID) [PMID 33961781]; NOC3L (BioGRID) [PMID 33961781]; NOL10 (BioGRID) [PMID 33961781]; NOL6 (BioGRID) [PMID 33961781]; NSA2 (BioGRID) [PMID 33961781]; NSD1 (BioGRID) [PMID 33961781]; NTHL1 (BioGRID) [PMID 33961781]; NVL (BioGRID) [PMID 33961781]; PATZ1 (BioGRID) [PMID 33961781]; PDCD11 (BioGRID) [PMID 33961781]; POP4 (BioGRID) [PMID 33961781]; PRDM15 (BioGRID) [PMID 33961781]; PUM3 (BioGRID) [PMID 33961781]; PURB (BioGRID) [PMID 33961781]; PWP2 (BioGRID) [PMID 33961781]; RBM28 (BioGRID) [PMID 33961781]; RBM34 (BioGRID) [PMID 33961781]; REXO4 (BioGRID) [PMID 33961781]; RIOX2 (BioGRID) [PMID 33961781]; RPL17 (BioGRID) [PMID 33961781]; RPL26L1 (BioGRID) [PMID 33961781]; RPL3 (BioGRID) [PMID 33961781]; RPL36AL (BioGRID) [PMID 33961781]; RPL37A (BioGRID) [PMID 33961781].
ANOS1 interacts with RPLP2 (BioGRID) [PMID 33961781]; RRP1B (BioGRID) [PMID 33961781]; RRP36 (BioGRID) [PMID 33961781]; RRP7A (BioGRID) [PMID 33961781]; RRP8 (BioGRID) [PMID 33961781]; RRS1 (BioGRID) [PMID 33961781]; RSBN1L (BioGRID) [PMID 33961781]; SDC2 (BioGRID/HPRD) [PMID 8832397]; SPATS2L (BioGRID) [PMID 33961781]; SPTY2D1 (BioGRID) [PMID 33961781]; SRBD1 (BioGRID) [PMID 33961781]; SRFBP1 (BioGRID) [PMID 33961781]; SRP68 (BioGRID) [PMID 33961781]; SRP72 (BioGRID) [PMID 33961781]; SRPK2 (BioGRID) [PMID 33961781]; SRRM1 (BioGRID) [PMID 33961781]; STAU1 (BioGRID) [PMID 33961781]; SUZ12 (BioGRID) [PMID 33961781]; TAF1A (BioGRID) [PMID 33961781]; TAF1B (BioGRID) [PMID 33961781]; TAF1C (BioGRID) [PMID 33961781]; TAF1D (BioGRID) [PMID 33961781]; TBL3 (BioGRID) [PMID 33961781]; TEFM (BioGRID) [PMID 33961781]; TFB1M (BioGRID) [PMID 33961781].
ANOS1 interacts with THAP11 (BioGRID) [PMID 33961781]; TOP3B (BioGRID) [PMID 33961781]; TRIP12 (BioGRID) [PMID 33961781]; TRMT1L (BioGRID) [PMID 33961781]; TSHZ3 (BioGRID) [PMID 33961781]; TTF1 (BioGRID) [PMID 33961781]; TUT7 (BioGRID) [PMID 33961781]; UBQLN1 (IntAct/BioGRID) [PMID 32296183]; URB1 (BioGRID) [PMID 33961781]; URB2 (BioGRID) [PMID 33961781]; USP28 (BioGRID) [PMID 33961781]; USP36 (BioGRID) [PMID 33961781]; UTP11 (BioGRID) [PMID 33961781]; UTP3 (BioGRID) [PMID 33961781]; VIRMA (BioGRID) [PMID 29507755]; WDR3 (BioGRID) [PMID 33961781]; WDR36 (BioGRID) [PMID 33961781]; YTHDC2 (BioGRID) [PMID 33961781]; ZBTB1 (BioGRID) [PMID 33961781]; ZBTB24 (BioGRID) [PMID 33961781]; ZC3HAV1 (BioGRID) [PMID 33961781]; ZFP62 (BioGRID) [PMID 33961781]; ZFP91 (BioGRID) [PMID 33961781]; ZKSCAN8 (BioGRID) [PMID 33961781]; ZNF100 (BioGRID) [PMID 33961781].
ANOS1 interacts with ZNF107 (BioGRID) [PMID 33961781]; ZNF16 (BioGRID) [PMID 33961781]; ZNF184 (BioGRID) [PMID 33961781]; ZNF273 (BioGRID) [PMID 33961781]; ZNF346 (BioGRID) [PMID 33961781]; ZNF431 (BioGRID) [PMID 33961781]; ZNF48 (BioGRID) [PMID 33961781]; ZNF512 (BioGRID) [PMID 33961781]; ZNF624 (BioGRID) [PMID 33961781]; ZNF629 (BioGRID) [PMID 33961781]; ZNF668 (BioGRID) [PMID 33961781]; ZNF691 (BioGRID) [PMID 33961781]; ZNF7 (BioGRID) [PMID 33961781]; ZNF708 (BioGRID) [PMID 33961781]; ZNF724 (BioGRID) [PMID 33961781]; ZNF768 (BioGRID) [PMID 33961781]; ZNF800 (BioGRID) [PMID 33961781]; ZNF92 (BioGRID) [PMID 33961781]; ZSCAN21 (BioGRID) [PMID 33961781].
ANOS1 is in a complex with FGFR1 (CORUM) [PMID 19696444].